Phenotype: external sensory organ precursor cell IIa
Species: Drosophila melanogaster
Database: FlyBase phenotype annotations (phenotypic class, or the anatomical structure affected)
Description: Second-order precursor cell that develops from an external sensory organ precursor cell I. In the microchaete lineage, it divides to give rise to the tormogen cell and the trichogen cell of an external sensory organ (Gho et al., 1999; Hartenstein and Posakony, 1989). In the development of antennal olfactory sensilla, it produces two daughters, pOa and pOb, which each divide asymmetrically to produce the four types of support cell per sensillum (Endo et al., 2012; Chai et al., 2019).
Identifier: FBbt:00005166
Synonyms: pIIa; SOPIIa
Parent terms: is a external sensory organ precursor cell

Genes whose perturbation gives this phenotype (11):
- AP-2alpha (Adaptor Protein complex 2, alpha subunit): AP-2α<ear4> (ectopic, somatic clone) PMID:12194853
- Arp3 (Actin-related protein 3): Arp3<83F> (somatic clone) PMID:19543274; Arp3<515FC> (somatic clone) PMID:19543274
- Arpc1 (Actin-related protein 2/3 complex, subunit 1): Arpc1<Q25st> (somatic clone) PMID:19543274
- Delta (delta): Delta<RF> (heat sensitive) PMID:23720047
- mud (mushroom body defect): mud<4> (P-stage) PMID:21074723; mud<f01205> (P-stage) PMID:21074723
- N (Notch): N<int.hs> (ectopic, heat sensitive) PMID:9603522; N<l1N-ts1> PMID:11262238; N<l1N-ts1> (heat sensitive) PMID:23720047
- neur (neuralized): neur<11> PMID:12852858
- numb (numb): numb<2> (somatic clone) PMID:9409662; numb<S52F> (somatic clone, increased number) PMID:16139215; numb<2> (ectopic) PMID:19822670; 2 more
- sens (senseless): sens<E2> (somatic clone) PMID:16554363
- ttk (tramtrack): ttk<osn> PMID:11333984
- WASp (WASp): WASp<3> (somatic clone) PMID:19543274
